# ERCC8-AS1

Organism: Homo sapiens
Source: Enrichr library lncHUB lncRNA Co-Expression
Set type: genes whose expression correlates most with the named gene across public RNA-seq samples
Resource: https://amp.pharm.mssm.edu/lnchub/

Genes (100):
- CNIH1 (cornichon family member 1)
- ZFP91 (ZFP91 zinc finger protein, atypical E3 ubiquitin ligase)
- HSPA8 (heat shock protein family A (Hsp70) member 8)
- RPEL1 (ribulose-5-phosphate-3-epimerase like 1)
- NLN (neurolysin)
- ME2 (malic enzyme 2)
- SMARCAD1 (SNF2 related chromatin remodeling ATPase with DExD box 1)
- TSNAX-DISC1 (TSNAX-DISC1 readthrough (NMD candidate))
- DHX15 (DEAH-box helicase 15)
- DDX21 (DExD-box helicase 21)
- HTD2 (hydroxyacyl-thioester dehydratase type 2)
- MFAP3 (microfibril associated protein 3)
- CSNK2A3 (casein kinase 2 alpha 3)
- GEMIN5 (gem nuclear organelle associated protein 5)
- GFM2 (GTP dependent ribosome recycling factor mitochondrial GFM2)
- UTP15 (UTP15 small subunit processome component)
- PGAM4 (phosphoglycerate mutase family member 4)
- IPO5 (importin 5)
- MSH3 (mutS homolog 3)
- SHLD3 (shieldin complex subunit 3)
- HMMR (hyaluronan mediated motility receptor)
- PTCD2 (pentatricopeptide repeat domain 2)
- FKTN (fukutin)
- ANAPC1 (anaphase promoting complex subunit 1)
- LRPPRC (leucine rich pentatricopeptide repeat containing)
- L2HGDH (L-2-hydroxyglutarate dehydrogenase)
- TMED7-TICAM2 (TMED7-TICAM2 readthrough)
- NUP160 (nucleoporin 160)
- KIF2A (kinesin family member 2A)
- MARS2 (methionyl-tRNA synthetase 2, mitochondrial)
- LZIC (leucine zipper and CTNNBIP1 domain containing)
- TNPO1 (transportin 1)
- DHFR (dihydrofolate reductase)
- DNAJC24 (DnaJ heat shock protein family (Hsp40) member C24)
- ZFP91-CNTF (ZFP91-CNTF readthrough (NMD candidate))
- MMGT1 (membrane magnesium transporter 1)
- TSGA13 (testis specific 13)
- CHUK (component of inhibitor of nuclear factor kappa B kinase complex)
- NUP205 (nucleoporin 205)
- WDR12 (WD repeat domain 12)
- FOXN2 (forkhead box N2)
- ESCO2 (establishment of sister chromatid cohesion N-acetyltransferase 2)
- SLC25A46 (solute carrier family 25 member 46)
- MAD2L1 (mitotic arrest deficient 2 like 1)
- FASTKD2 (FASTK mitochondrial RNA regulator 2)
- KDM1B (lysine demethylase 1B)
- RP2 (RP2 activator of ARL3 GTPase)
- IPO11 (importin 11)
- URB2 (URB2 ribosome biogenesis homolog)
- CYB5R4 (cytochrome b5 reductase 4)
- AGPAT5 (1-acylglycerol-3-phosphate O-acyltransferase 5)
- NOC3L (NOC3 like DNA replication regulator)
- HAUS2 (HAUS augmin like complex subunit 2)
- CSNK1G3 (casein kinase 1 gamma 3)
- ZNF143 (zinc finger protein 143)
- SGO2 (shugoshin 2)
- MISFA (mitochondrial sheath formation associated)
- GART (phosphoribosylglycinamide formyltransferase, phosphoribosylglycinamide synthetase, phosphoribosylaminoimidazole synthetase)
- DIMT1 (DIM1 rRNA methyltransferase and ribosome maturation factor)
- B3GALT9 (beta-1,3-galactosyltransferase 9)
- AP3B1 (adaptor related protein complex 3 subunit beta 1)
- TAF1A (TATA-box binding protein associated factor, RNA polymerase I subunit A)
- GSTCD (glutathione S-transferase C-terminal domain containing)
- COMMD10 (COMM domain containing 10)
- NCBP1 (nuclear cap binding protein subunit 1)
- LRRC40 (leucine rich repeat containing 40)
- MRPS27 (mitochondrial ribosomal protein S27)
- MBLAC2 (metallo-beta-lactamase domain containing 2)
- CDC23 (cell division cycle 23)
- C9orf43 (chromosome 9 open reading frame 43)
- ELP4 (elongator acetyltransferase complex subunit 4)
- CKAP2 (cytoskeleton associated protein 2)
- ABCB7 (ATP binding cassette subfamily B member 7)
- TMLHE (trimethyllysine hydroxylase, epsilon)
- IPO7 (importin 7)
- ZC3HAV1L (ZC3HAV1 like)
- LARS2 (leucyl-tRNA synthetase 2, mitochondrial)
- PDE12 (phosphodiesterase 12)
- AGGF1 (angiogenic factor with G-patch and FHA domains 1)
- RBM27 (RNA binding motif protein 27)
- SPTLC1 (serine palmitoyltransferase long chain base subunit 1)
- SLC9B1 (solute carrier family 9 member B1)
- GTF2H3 (general transcription factor IIH subunit 3)
- CPSF2 (cleavage and polyadenylation specific factor 2)
- EIF2S1 (eukaryotic translation initiation factor 2 subunit alpha)
- WDR36 (WD repeat domain 36)
- ABCE1 (ATP binding cassette subfamily E member 1)
- TAF9 (TATA-box binding protein associated factor 9)
- ZNF699 (zinc finger protein 699)
- ERCC8 (ERCC excision repair 8, CSA ubiquitin ligase complex subunit)
- DLAT (dihydrolipoamide S-acetyltransferase)
- IARS1 (isoleucyl-tRNA synthetase 1)
- NAA15 (N-alpha-acetyltransferase 15, NatA auxiliary subunit)
- CENPK (centromere protein K)
- HARBI1 (harbinger transposase derived 1)
- GNL3L (G protein nucleolar 3 like)
- PRMT3 (protein arginine methyltransferase 3)
- TMX1 (thioredoxin related transmembrane protein 1)
- KPNA3 (karyopherin subunit alpha 3)
- POLR1B (RNA polymerase I subunit B)
